microRNA set: SEMA3A
Species: Homo sapiens
Database: miEAA, miRTarBase mature

microRNAs (1):
hsa-miR-223-3p
